Organism: Homo sapiens
Source: Enrichr library Virus-Host PPI P-HIPSTer 2020
Set type: human proteins that interact, or are predicted to interact, with a virus or viral protein
Resource: http://phipster.org/

Genes (30):
APP, ATM, BRCA1, CD8A, ELAVL1, ESR1, GRB2, MDM2, NPM1, RAD23B, SFN, SIRT1, SQSTM1, SRC, STAT1, STAT3, TAP2, TARS1, TERF1, TERF2, TK1, TRIM28, VCAM1, VCP, YWHAB,
YWHAE, YWHAG, YWHAH, YWHAQ, YWHAZ

Gene list: Human papillomavirus 99 E1 protein (gene: E1)
